Organism: Homo sapiens
Source: DisGeNET, curated associations
Class: Injury or Poisoning

Associated genes (4):
- ACHE (acetylcholinesterase (Yt blood group)): score 0.30; CTD; 3 papers
- BCHE (butyrylcholinesterase): score 0.30; CTD; 8 papers
- PEPD (peptidase D): score 0.30; CTD; 1 papers
- PON1 (paraoxonase 1): score 0.30; CTD; 7 papers

Disease: Organothiophosphonate Poisoning
UMLS: C3494247
